# Basal cell, Bronchus, Lung Squamous Cell Carcinoma

Organism: Homo sapiens
Source: CellMarker 2.0
Tissue: Bronchus
Condition: Lung Squamous Cell Carcinoma

Marker genes (2):
- CKAP4 (cytoskeleton associated protein 4): experiment (PMID 34385275)
- KRT5 (keratin 5): experiment (PMID 34385275)

Cell Ontology: CL:0000646
Papers: Lrig1 expression identifies airway basal cells with high proliferative capacity and restricts lung squamous cell carcinoma growth. The European respiratory journal 2021 (PMID 34385275)
